Organism: Mus musculus
Source: SMPDB, Enrichment Map gene sets
Note: members projected from human orthologs

Genes (11):
- Agl (amylo-1,6-glucosidase, 4-alpha-glucanotransferase)
- Amy2a5 (amylase 2a5)
- Gck (glucokinase)
- Gpi1 (glucose-6-phosphate isomerase 1)
- Gusb (glucuronidase, beta)
- Hk2 (hexokinase 2)
- Pgm2l1 (phosphoglucomutase 2-like 1)
- Pygl (liver glycogen phosphorylase)
- Ugdh (UDP-glucose dehydrogenase)
- Ugp2 (UDP-glucose pyrophosphorylase 2)
- Ugt2b1 (UDP glucuronosyltransferase 2 family, polypeptide B1)

Pathway: Mucopolysaccharidosis VII. Sly Syndrome
Identifier: SMP0120839
